# protein processing (GO:0016485)

Organism: Saccharomyces cerevisiae
Source: YeastEnrichr library GO Biological Process 2018
Set type: genes annotated to a Gene Ontology biological process

Genes (37):
RIM8, PCP1, SEC11, YTA12, STE24, SPC2, RIM20, MAS2, SSY5, PRC1, RIM13, SPC1, SPC3, ENV9, COR1, RCE1, DAP2, QCR2, YPF1, MAP1, YPS1, PEP4, COX20, ENV11, ATG15,
VPS41, MAS1, DFG16, AFG3, MAP2, PSD1, PBN1, ATP23, ICP55, ENV7, ATG18, ATG19
